# positive regulation of intraciliary retrograde transport

Organism: Sus scrofa
Source: Gene Ontology annotations
Aspect: biological process
Evidence codes: IEA electronic annotation

Any process that activates or increases the frequency, rate or extent of intraciliary retrograde transport.

Genes annotated directly (1):
- GRK2 (G protein-coupled receptor kinase 2): involved in, IEA

Identifier: GO:1905801
Synonyms: positive regulation of intraflagellar retrograde transport; up regulation of intraciliary retrograde transport; up regulation of intraflagellar retrograde transport; up-regulation of intraciliary retrograde transport; up-regulation of intraflagellar retrograde transport; upregulation of intraciliary retrograde transport
Parent terms: is a positive regulation of intracellular transport; is a regulation of intraciliary retrograde transport
Regulates: positively regulates intraciliary retrograde transport
